Esophageal Squamous Cell Carcinoma
Homo sapiens, Comparative Toxicogenomics Database

Identifier: MESH:D000077277

Marker or mechanism genes (94):
- ABCC2 (ATP binding cassette subfamily C member 2): PMID 21206495
- ADCYAP1 (adenylate cyclase activating polypeptide 1): PMID 21517111
- ADH1B (alcohol dehydrogenase 1B (class I), beta polypeptide): PMID 22960999
- AJUBA (ajuba LIM protein): PMID 25151357
- ALDH2 (aldehyde dehydrogenase 2 family member): PMID 16639733, 22960999
- ANXA1 (annexin A1): PMID 21517111
- ATP1B2 (ATPase Na+/K+ transporting subunit beta 2): PMID 25129146
- B2M (beta-2-microglobulin): PMID 21517111
- BLVRB (biliverdin reductase B): PMID 21517111
- BUB1B (BUB1 mitotic checkpoint serine/threonine kinase B): PMID 18691855
- CA1 (carbonic anhydrase 1): PMID 21517111
- CA2 (carbonic anhydrase 2): PMID 21517111
- CALR (calreticulin): PMID 21517111
- CAPZA1 (capping actin protein of muscle Z-line subunit alpha 1): PMID 21517111
- CCHCR1 (coiled-coil alpha-helical rod protein 1): PMID 29379198
- CCND1 (cyclin D1): PMID 25151357
- CDKN2A (cyclin dependent kinase inhibitor 2A): PMID 25151357
- CFL1 (cofilin 1): PMID 21517111
- CLIC1 (CLIC family member 1): PMID 21517111
- CRABP1 (cellular retinoic acid binding protein 1): PMID 17438526
- CREBBP (CREB binding lysine acetyltransferase): PMID 25151357
- CSTB (cystatin B): PMID 21517111
- CYP26B1 (cytochrome P450 family 26 subfamily B member 1): PMID 29379198
- CYP2A6 (cytochrome P450 family 2 subfamily A member 6): PMID 11241319
- DIDO1 (death inducer-obliterator 1): PMID 30431698
- EGFR (epidermal growth factor receptor): PMID 21947696
- EP300 (EP300 lysine acetyltransferase): PMID 17965222, 25151357
- FASN (fatty acid synthase): PMID 29379198
- FAT1 (FAT atypical cadherin 1): PMID 25151357
- FAT2 (FAT atypical cadherin 2): PMID 25151357
- FAT3 (FAT atypical cadherin 3): PMID 25151357
- FAT4 (FAT atypical cadherin 4): PMID 25151357
- FBXW7 (F-box and WD repeat domain containing 7): PMID 25151357
- FKBP1A (FKBP prolyl isomerase 1A): PMID 21517111
- GDI2 (GDP dissociation inhibitor 2): PMID 21517111
- GLO1 (glyoxalase I): PMID 21517111
- GSTO1 (glutathione S-transferase omega 1): PMID 21517111
- GSTT1 (glutathione S-transferase theta 1): PMID 17173682
- H19 (H19 imprinted maternally expressed transcript): PMID 32739445
- H2BC14 (H2B clustered histone 14): PMID 21517111
- HIF1A (hypoxia inducible factor 1 subunit alpha): PMID 17201171
- HMGB1 (high mobility group box 1): PMID 21517111
- HMGN5 (high mobility group nucleosome binding domain 5): PMID 28914995
- HSPA5 (heat shock protein family A (Hsp70) member 5): PMID 21517111
- KDM6A (lysine demethylase 6A): PMID 25151357
- KMT2C (lysine methyltransferase 2C): PMID 25151357
- KMT2D (lysine methyltransferase 2D): PMID 25151357
- KRT13 (keratin 13): PMID 21517111
- KRT14 (keratin 14): PMID 16543248
- KRT17 (keratin 17): PMID 21517111
- KRT19 (keratin 19): PMID 21517111
- LOXL2 (lysyl oxidase like 2): PMID 24716982
- LTA (lymphotoxin alpha): PMID 29379198
- MAD2L1 (mitotic arrest deficient 2 like 1): PMID 18691855
- MALAT1 (metastasis associated lung adenocarcinoma transcript 1): PMID 25538231
- MGMT (O-6-methylguanine-DNA methyltransferase): PMID 25520135
- MIR217 (microRNA 217): PMID 25538231
- MIR423 (microRNA 423): PMID 24205249
- MT1: PMID 16543248
- NFE2L2 (NFE2 like bZIP transcription factor 2): PMID 25151357
- NOTCH1 (notch receptor 1): PMID 25151357
- NOTCH2 (notch receptor 2): PMID 25151357
- NOTCH3 (notch receptor 3): PMID 25151357
- OGG1 (8-oxoguanine DNA glycosylase): PMID 38467300
- PFN1 (profilin 1): PMID 21517111
- PLCE1 (phospholipase C epsilon 1): PMID 20729852, 20729853
- PRDX1 (peroxiredoxin 1): PMID 21517111
- PSME1 (proteasome activator subunit 1): PMID 21517111
- PSME2 (proteasome activator subunit 2): PMID 21517111
- PTGS2 (prostaglandin-endoperoxide synthase 2): PMID 15756444, 16543248, 18197933
- RB1 (RB transcriptional corepressor 1): PMID 25151357
- SALL4 (spalt like transcription factor 4): PMID 30431698
- SERPINB3 (serpin family B member 3): PMID 21517111
- SFN (stratifin): PMID 21517111
- SLC52A3 (solute carrier family 52 member 3): PMID 20729853
- SOD2 (superoxide dismutase 2): PMID 18167182, 21517111
- SOX2 (SRY-box transcription factor 2): PMID 19801978
- STING1 (stimulator of interferon response cGAMP interactor 1): PMID 25129146
- TAGLN (transgelin): PMID 21517111
- TCN2 (transcobalamin 2): PMID 29379198
- TNFAIP8 (TNF alpha induced protein 8): PMID 21969086
- TNXB (tenascin XB): PMID 29379198
- TP53 (tumor protein p53): PMID 16543248
- TPI1 (triosephosphate isomerase 1): PMID 21517111
- TPM1 (tropomyosin 1): PMID 21517111
- TPM2 (tropomyosin 2): PMID 21517111
- TPT1 (tumor protein, translationally-controlled 1): PMID 21517111
- TXNDC17 (thioredoxin domain containing 17): PMID 21517111
- TYMP (thymidine phosphorylase): PMID 11641616
- USP8 (ubiquitin specific peptidase 8): PMID 35022897
- VENTX (VENT homeobox): PMID 30431698
- WWOX (WW domain containing oxidoreductase): PMID 25526675
- XRCC1 (X-ray repair cross complementing 1): PMID 16639733
- ZCCHC12 (zinc finger CCHC-type containing 12): PMID 30431698

Therapeutic target genes (2):
- CDKN1A (cyclin dependent kinase inhibitor 1A): PMID 15375580
- SLC39A6 (solute carrier family 39 member 6): PMID 23644492
